Organism: Homo sapiens
Source: SignatureDB (Staudt laboratory)

Genes (21):
- CAMK1
- CCR1
- CCR5
- CD53
- CKLF
- CORO1A
- CXCR4
- DAPK2
- IL16
- IL9R
- ITGAL
- ITGB2
- ITGB7
- NFATC3
- PPP3CA
- PRKACB
- PRKCI
- RGS1
- ST6GAL1
- TRAT1
- TSPAN17

Gene set: TCELL PIREP CSAUP4X
